Organism: Homo sapiens
Source: Enrichr library Rummagene transcription factors
Set type: gene sets mined from supplementary tables of open-access papers
Resource: https://rummagene.com/

Genes (17):
- SPOP (speckle type BTB/POZ protein)
- BLTP1 (bridge-like lipid transfer protein family member 1)
- ITPKB (inositol-trisphosphate 3-kinase B)
- MYD88 (MYD88 innate immune signal transduction adaptor)
- LNPEP (leucyl and cystinyl aminopeptidase)
- ZNF384 (zinc finger protein 384)
- ZNF791 (zinc finger protein 791)
- WNK1 (WNK lysine deficient protein kinase 1)
- USP44 (ubiquitin specific peptidase 44)
- PHC3 (polyhomeotic homolog 3)
- IFNAR2 (interferon alpha and beta receptor subunit 2)
- ATM (ATM serine/threonine kinase)
- PTPN11 (protein tyrosine phosphatase non-receptor type 11)
- LCP1 (lymphocyte cytosolic protein 1)
- ZDHHC3 (zDHHC palmitoyltransferase 3)
- SF3B1 (splicing factor 3b subunit 1)
- MED27 (mediator complex subunit 27)

Set: PMC5538547-supp Gr.217331.116 Supplemental Table S3.xlsx-RNA And CCF-Table 3 Frequency Of Genetic Alterations Determined From Single-Cell DNA And RNA Analysis PITX1
Study: PMC5538547
